# TG(24:1(15Z)/20:5(5Z,8Z,11Z,14Z,17Z)/24:1(15Z))

Organism: Homo sapiens
Source: Harmonizome dataset HMDB Metabolites of Enzymes
Set type: metabolite
Association: protein-metabolite associations by manual literature curation
Measurement: association by literature curation

Genes (34):
LIPA, LPL, SLC27A1, MTTP, APOA5, PNPLA4, MGLL, P4HB, APOA4, CETP, DGAT1, CPT1B, APOA1, LIPE, PNLIP, CPT2, CPT1A, APOE, APOB, MOGAT1, LIPC, PNLIPRP2, PLB1, CD36, APOC3,
CEL, MOGAT3, MOGAT2, LIPF, CES1, DGAT2, PNLIPRP1, LIPG, PNPLA3

Link: http://www.hmdb.ca/metabolites/HMDB52333
